SNARE binding
Schizosaccharomyces pombe, Gene Ontology annotations

Binding to a SNARE (soluble N-ethylmaleimide-sensitive factor attached protein receptor) protein.

Identifier: GO:0000149
Synonyms: SNAP receptor binding
Parent terms: is a protein binding
Child terms with annotated genes: syntaxin binding (7)
Aspect: molecular function
Evidence codes: IBA biological aspect of ancestor; ISO sequence orthology; ISS sequence or structural similarity

Genes annotated directly (4):
- mud1 (UBA domain protein Mud1): enables, ISO
- sly1 (SNARE-binding protein Sly1): enables, ISS
- sec1 (SNARE-binding protein Sec1): enables, ISS
- sro7 (Lgl family protein): enables, ISO

Genes annotated directly: enables, IBA (13):
- bos1 (SNARE protein Bos1)
- fsv1 (SNARE Stx8)
- pep12 (SNARE Pep12)
- psy1 (plasma membrane SNARE Psy1)
- sec24 (coincidence detector Sec24/Sfb2 subunit)
- sec6 (exocyst complex subunit Exo3)
- sed5 (SNARE protein Sed5)
- sfb3 (COPII-coated vesicle-associated protein Sfb3)
- tlg1 (SNARE protein Tgl1)
- tlg2 (SNARE protein Tlg2)
- vsl1 (SNARE protein Vam7)
- vti1 (SNARE protein Vti1)
- yap18 (ENTH/VHS domain protein)

Further genes annotated to more specific terms (4):
sec9 vps54 vps52 syb1
